# CL-393412

Organism: Homo sapiens
Source: Probes & Drugs

Targets (4):
- ALDH1A1 (aldehyde dehydrogenase 1 family member A1): biochemical pActivity 4.4
- AMPC: biochemical pActivity 4.35
- LMNA (lamin A/C): biochemical pActivity 4.85
- MAPT (microtubule associated protein tau): biochemical pActivity 4.45
